GO0005955 calcineurin complex
Homo sapiens, miEAA, miRWalk GO mature

microRNAs (13):
hsa-miR-340-5p, hsa-miR-424-5p, hsa-miR-335-5p, hsa-miR-26b-5p, hsa-miR-145-5p, hsa-miR-32-5p, hsa-miR-30a-5p, hsa-miR-10b-5p, hsa-miR-128-3p, hsa-miR-183-5p, hsa-miR-532-3p, hsa-miR-34a-5p, hsa-miR-24-3p
